Organism: Arabidopsis thaliana
Source: Plant Cistrome DAP-seq (O'Malley et al. 2016) (part 1 of 2)
Assay: DAP-seq on PCR-amplified, unmethylated leaf genomic DNA
Peaks: 11770
Target rule: peak summit from 1,000 bp upstream to 200 bp downstream of the gene start

Genes with a peak near their start (4168):
2-Cys Prx B, A/N-InvC, AACT1, AAE14, AAK6, AAP3, AAP8, ABAP1, ABCA1, ABCB1, ABCB12, ABCB2, ABCB20, ABCB21, ABCB26, ABCB29, ABCB3, ABCB9, ABCG12, ABCG31, ABCG32, ABCG40, ABCI11, ABCI12, ABCI7,
ABF4, ABI5, ABO5, ABR1, ACA11, ACBP4, ACBP5, ACD11, ACI1, ACLA-3, ACP4, ACR11, ACT11, ACX2, ACYB-2, ADF11, ADK, ADK1, ADNT1, ADR1-L2, ADS2, ADT2, ADT6, AE7, AFH14,
AFP2, AGC1.7, AGD6, AGD7, AGL30, AGL43, AGL62, AGL75, AGL93, AGL99, AGO1, AGO2, AGO3, AGO5, AGP13, AGP16, AGP20, AGP23, AGP5, AGP6, AGT2, AHG2, AIRP2, AK-HSDH II, AK-LYS1,
AKINBETA1, AKN2, AKR2, AKR4C11, AKRP, AlaAT1, ALDH10A9, ALDH2B4, ALF4, ALG3, ALIS1, ALKBH2, ALMT9, ALN, alpha-ADR, ALS3, AMK2, AMP1, AMR1, AMT1;1, AMT1;3, AMT1;4, AN, ANN5, ANT1,
AOX1A, AOX1B, AOX1C, AP1, APC1, APC3, APC7, APE1, APG10, APK, APK2A, APPR6, APR2, APTX, AR401, AR781, ARA4, ARF17, ARFD1A, ARI10, ARI8, ARI9, ARIA, ARL1, ARLA1C,
ARP5, ARP6, ARP7, ARR6, ARV1, ASA1, ASA2, ASB1, ASG3, ASHR2, ASL1, ASN3, ASP1, AT-HF, AT-IE, At17.1, AT1G01180, AT1G01453, AT1G01760, AT1G01810, AT1G01870, AT1G01910, AT1G01920, AT1G01930, AT1G01940,
AT1G01970, AT1G02060, AT1G02070, AT1G02074, AT1G02110, AT1G02160, AT1G02180, AT1G02190, AT1G02350, AT1G02370, AT1G02410, AT1G02540, AT1G02550, AT1G02620, AT1G02710, AT1G02740, AT1G02750, AT1G02813, AT1G02816, AT1G02890, AT1G02960, AT1G02965, AT1G03020, AT1G03022, AT1G03106,
AT1G03150, AT1G03280, AT1G03540, AT1G03560, AT1G03650, AT1G03740, AT1G03760, AT1G03810, AT1G03890, AT1G03940, AT1G04140, AT1G04330, AT1G04420, AT1G04425, AT1G04445, AT1G04670, AT1G04770, AT1G04778, AT1G04810, AT1G04930, AT1G04945, AT1G05080, AT1G05270, AT1G05675, AT1G05780,
AT1G05805, AT1G05840, AT1G05860, AT1G05925, AT1G05930, AT1G05960, AT1G06002, AT1G06030, AT1G06340, AT1G06380, AT1G06475, AT1G06720, AT1G06730, AT1G06840, AT1G06880, AT1G06925, AT1G06960, AT1G07070, AT1G07160, AT1G07170, AT1G07500, AT1G07795, AT1G07820, AT1G08160, AT1G08165,
AT1G08210, AT1G08270, AT1G08280, AT1G08340, AT1G08390, AT1G08400, AT1G08410, AT1G08710, AT1G08750, AT1G08800, AT1G08845, AT1G09157, AT1G09160, AT1G09470, AT1G09483, AT1G09580, AT1G09730, AT1G09900, AT1G10000, AT1G10140, AT1G10310, AT1G10720, AT1G10770, AT1G10980, AT1G11040,
AT1G11050, AT1G11125, AT1G11220, AT1G11380, AT1G11390, AT1G11470, AT1G11510, AT1G11540, AT1G11630, AT1G11640, AT1G11710, AT1G11740, AT1G11930, AT1G11940, AT1G12020, AT1G12030, AT1G12064, AT1G12130, AT1G12150, AT1G12160, AT1G12170, AT1G12180, AT1G12250, AT1G12290, AT1G12500,
AT1G12530, AT1G12630, AT1G12800, AT1G13350, AT1G13370, AT1G13380, AT1G13390, AT1G13610, AT1G13820, AT1G13910, AT1G14060, AT1G14070, AT1G14205, AT1G14220, AT1G14225, AT1G14230, AT1G14345, AT1G14430, AT1G14450, AT1G14470, AT1G14670, AT1G14686, AT1G14780, AT1G14810, AT1G14930,
AT1G14960, AT1G14990, AT1G15125, AT1G15140, AT1G15150, AT1G15165, AT1G15170, AT1G15175, AT1G15230, AT1G15240, AT1G15320, AT1G15330, AT1G15400, AT1G15530, AT1G15540, AT1G15810, AT1G15825, AT1G15830, AT1G15900, AT1G15930, AT1G16022, AT1G16025, AT1G16220, AT1G16290, AT1G16310,
AT1G16320, AT1G16350, AT1G16445, AT1G16500, AT1G16630, AT1G16650, AT1G16740, AT1G16870, AT1G17090, AT1G17150, AT1G17330, AT1G17350, AT1G17520, AT1G17665, AT1G17744, AT1G17850, AT1G17860, AT1G18270, AT1G18280, AT1G18415, AT1G18430, AT1G18440, AT1G18470, AT1G18680, AT1G18940,
AT1G19020, AT1G19025, AT1G19210, AT1G19230, AT1G19240, AT1G19490, AT1G19680, AT1G19900, AT1G19960, AT1G19970, AT1G19980, AT1G20060, AT1G20065, AT1G20100, AT1G20110, AT1G20290, AT1G20310, AT1G20380, AT1G20405, AT1G20410, AT1G20420, AT1G20480, AT1G20500, AT1G20515, AT1G20691,
AT1G20720, AT1G20910, AT1G21000, AT1G21070, AT1G21160, AT1G21327, AT1G21440, AT1G21500, AT1G21520, AT1G21610, AT1G21651, AT1G21770, AT1G21960, AT1G22600, AT1G22750, AT1G22790, AT1G22890, AT1G23037, AT1G23220, AT1G23390, AT1G23660, AT1G23710, AT1G23750, AT1G23790, AT1G23890,
AT1G24140, AT1G24350, AT1G24360, AT1G24580, AT1G24610, AT1G25275, AT1G25300, AT1G25375, AT1G25530, AT1G25682, AT1G26100, AT1G26660, AT1G26930, AT1G27000, AT1G27008, AT1G27050, AT1G27060, AT1G27090, AT1G27135, AT1G27330, AT1G27400, AT1G27420, AT1G27435, AT1G27470, AT1G27480,
AT1G27530, AT1G27570, AT1G27590, AT1G27880, AT1G27990, AT1G28140, AT1G28280, AT1G28281, AT1G28610, AT1G28760, AT1G29250, AT1G29290, AT1G29320, AT1G29660, AT1G29680, AT1G29740, AT1G29760, AT1G29870, AT1G30130, AT1G30250, AT1G30730, AT1G30800, AT1G30925, AT1G31240, AT1G31410,
AT1G31730, AT1G31835, AT1G31840, AT1G31870, AT1G31990, AT1G32172, AT1G32290, AT1G32420, AT1G32520, AT1G32530, AT1G32650, AT1G32660, AT1G32690, AT1G32950, AT1G32980, AT1G33100, AT1G33110, AT1G33250, AT1G33290, AT1G33330, AT1G33350, AT1G33415, AT1G33600, AT1G33709, AT1G33840,
AT1G33860, AT1G34010, AT1G34020, AT1G34040, AT1G34150, AT1G34300, AT1G34315, AT1G34630, AT1G35210, AT1G35220, AT1G35500, AT1G35880, AT1G35900, AT1G36020, AT1G36060, AT1G36070, AT1G36150, AT1G36745, AT1G36942, AT1G37000, AT1G42430, AT1G43320, AT1G43860, AT1G44085, AT1G44125,
AT1G44224, AT1G44770, AT1G44780, AT1G44920, AT1G44960, AT1G45100, AT1G46696, AT1G47265, AT1G47271, AT1G47310, AT1G47497, AT1G47655, AT1G47900, AT1G47940, AT1G48200, AT1G48210, AT1G48220, AT1G48280, AT1G48450, AT1G48570, AT1G48580, AT1G48750, AT1G48870, AT1G48900, AT1G48980,
AT1G49170, AT1G49500, AT1G49610, AT1G49650, AT1G49680, AT1G49790, AT1G49870, AT1G50000, AT1G50160, AT1G50510, AT1G50630, AT1G50910, AT1G50920, AT1G50980, AT1G51080, AT1G51310, AT1G51370, AT1G51405, AT1G51550, AT1G51570, AT1G51580, AT1G52220, AT1G52270, AT1G52320, AT1G52325,
AT1G52390, AT1G52460, AT1G52470, AT1G52750, AT1G53250, AT1G53325, AT1G53330, AT1G53350, AT1G53366, AT1G53370, AT1G53540, AT1G53633, AT1G53640, AT1G53760, AT1G53780, AT1G53785, AT1G54120, AT1G54310, AT1G54670, AT1G54680, AT1G54930, AT1G55030, AT1G55140, AT1G55152, AT1G55205,
AT1G55240, AT1G55265, AT1G55390, AT1G55546, AT1G55790, AT1G55880, AT1G55890, AT1G55930, AT1G55950, AT1G56060, AT1G56090, AT1G56130, AT1G56140, AT1G56180, AT1G56220, AT1G56540, AT1G56700, AT1G57620, AT1G57660, AT1G57770, AT1G58050, AT1G58060, AT1G59550, AT1G59675, AT1G59710,
AT1G59833, AT1G59910, AT1G59970, AT1G60000, AT1G60200, AT1G60230, AT1G60505, AT1G60545, AT1G61353, AT1G61400, AT1G61420, AT1G61430, AT1G61440, AT1G61450, AT1G61540, AT1G61770, AT1G62020, AT1G62150, AT1G62160, AT1G62181, AT1G62333, AT1G62420, AT1G62421, AT1G62422, AT1G62490,
AT1G62730, AT1G62790, AT1G62970, AT1G63300, AT1G63350, AT1G63420, AT1G63980, AT1G64010, AT1G64120, AT1G64130, AT1G64140, AT1G64142, AT1G64450, AT1G64500, AT1G64618, AT1G64620, AT1G64650, AT1G64680, AT1G64820, AT1G65020, AT1G65030, AT1G65070, AT1G65080, AT1G65230, AT1G65240,
AT1G65820, AT1G65950, AT1G65990, AT1G66000, AT1G66130, AT1G66420, AT1G66430, AT1G66475, AT1G66620, AT1G66820, AT1G66900, AT1G67365, AT1G67430, AT1G67470, AT1G67700, AT1G68200, AT1G68280, AT1G68300, AT1G68500, AT1G68710, AT1G68770, AT1G69000, AT1G69070, AT1G69150, AT1G69160,
AT1G69460, AT1G69470, AT1G69485, AT1G69587, AT1G70080, AT1G70150, AT1G70220, AT1G70600, AT1G70620, AT1G70640, AT1G70650, AT1G70750, AT1G70990, AT1G71020, AT1G71140, AT1G71180, AT1G71280, AT1G71290, AT1G71370, AT1G71410, AT1G71730, AT1G71740, AT1G71780, AT1G71850, AT1G71865,
AT1G71870, AT1G72110, AT1G72120, AT1G72160, AT1G72170, AT1G72270, AT1G72500, AT1G72530, AT1G72740, AT1G72790, AT1G72900, AT1G73050, AT1G73110, AT1G73180, AT1G73320, AT1G73550, AT1G73560, AT1G73570, AT1G73750, AT1G73820, AT1G73875, AT1G73940, AT1G74050, AT1G74060, AT1G74150,
AT1G74240, AT1G74330, AT1G74370, AT1G74390, AT1G74400, AT1G74410, AT1G74545, AT1G74730, AT1G74780, AT1G74929, AT1G75000, AT1G75170, AT1G75200, AT1G75210, AT1G75260, AT1G75335, AT1G75360, AT1G75717, AT1G75890, AT1G76050, AT1G76140, AT1G76250, AT1G76510, AT1G76590, AT1G76728,
AT1G76740, AT1G76830, AT1G76840, AT1G76880, AT1G76920, AT1G76965, AT1G77093, AT1G77122, AT1G77260, AT1G77270, AT1G77370, AT1G77420, AT1G77480, AT1G77530, AT1G77540, AT1G77550, AT1G77570, AT1G77680, AT1G77750, AT1G77885, AT1G77890, AT1G78040, AT1G78230, AT1G78265, AT1G78280,
AT1G78400, AT1G78760, AT1G78850, AT1G78910, AT1G78990, AT1G78995, AT1G79070, AT1G79075, AT1G79120, AT1G79210, AT1G79220, AT1G79260, AT1G79420, AT1G79520, AT1G79540, AT1G79660, AT1G79870, AT1G79915, AT1G80040, AT1G80060, AT1G80170, AT1G80180, AT1G80230, AT1G80325, AT1G80470,
AT1G80540, AT1G80550, AT1G80555, AT1G80620, AT1G80720, AT1G80745, AT1G80750, AT1G80780, AT1G80831, AT1G80865, AT1G80960, AT2G01010, AT2G01020, AT2G01021, AT2G01023, AT2G01050, AT2G01422, AT2G01480, AT2G01554, AT2G01720, AT2G01810, AT2G01920, AT2G02061, AT2G02160, AT2G02370,
AT2G02400, AT2G02410, AT2G02770, AT2G02970, AT2G03250, AT2G03380, AT2G03570, AT2G03822, AT2G04090, AT2G04100, AT2G04230, AT2G04235, AT2G04340, AT2G04390, AT2G05632, AT2G05645, AT2G05760, AT2G05812, AT2G06000, AT2G06420, AT2G06667, AT2G06960, AT2G07180, AT2G07200, AT2G07280,
AT2G07363, AT2G07521, AT2G07689, AT2G07763, AT2G08986, AT2G10020, AT2G10340, AT2G10608, AT2G10950, AT2G11005, AT2G11015, AT2G11623, AT2G11626, AT2G11651, AT2G11890, AT2G13422, AT2G13440, AT2G13660, AT2G14288, AT2G14700, AT2G14846, AT2G14850, AT2G14860, AT2G14878, AT2G15000,
AT2G15440, AT2G15580, AT2G15610, AT2G15630, AT2G15830, AT2G15980, AT2G16015, AT2G16190, AT2G16340, AT2G16365, AT2G16510, AT2G16710, AT2G17020, AT2G17030, AT2G17033, AT2G17280, AT2G17350, AT2G17360, AT2G17442, AT2G17630, AT2G17670, AT2G17705, AT2G17850, AT2G17970, AT2G17972,
AT2G18150, AT2G18200, AT2G18400, AT2G18410, AT2G18750, AT2G18876, AT2G18900, AT2G18930, AT2G18980, AT2G19180, AT2G19240, AT2G19410, AT2G19572, AT2G19630, AT2G19680, AT2G19790, AT2G20060, AT2G20100, AT2G20210, AT2G20330, AT2G20360, AT2G20362, AT2G20590, AT2G20635, AT2G20670,
AT2G20690, AT2G20720, AT2G20725, AT2G20740, AT2G20784, AT2G20920, AT2G20940, AT2G20950, AT2G21130, AT2G21190, AT2G21195, AT2G21237, AT2G21290, AT2G21385, AT2G21480, AT2G21670, AT2G21680, AT2G21690, AT2G21700, AT2G21780, AT2G21860, AT2G21960, AT2G22030, AT2G22270, AT2G22340,
AT2G22360, AT2G22400, AT2G22530, AT2G22600, AT2G22802, AT2G23060, AT2G23070, AT2G23100, AT2G23110, AT2G23118, AT2G23120, AT2G23321, AT2G23348, AT2G23390, AT2G23540, AT2G23672, AT2G23820, AT2G23940, AT2G24060, AT2G24205, AT2G24360, AT2G24395, AT2G24410, AT2G24513, AT2G24560,
AT2G25200, AT2G25320, AT2G25560, AT2G25570, AT2G25640, AT2G25720, AT2G25760, AT2G25800, AT2G25964, AT2G26160, AT2G26790, AT2G26840, AT2G27130, AT2G27270, AT2G27290, AT2G27390, AT2G27480, AT2G27505, AT2G27560, AT2G27570, AT2G27720, AT2G28050, AT2G28090, AT2G28460, AT2G28480,
AT2G28600, AT2G28790, AT2G28920, AT2G28960, AT2G28990, AT2G29770, AT2G29810, AT2G29820, AT2G29860, AT2G30000, AT2G30220, AT2G30300, AT2G30550, AT2G30560, AT2G30760, AT2G30780, AT2G30985, AT2G31018, AT2G31090, AT2G31410, AT2G31800, AT2G31810, AT2G31920, AT2G32000, AT2G32170,
AT2G32220, AT2G32415, AT2G32600, AT2G32630, AT2G33006, AT2G33010, AT2G33180, AT2G33370, AT2G33435, AT2G33550, AT2G33690, AT2G33793, AT2G33840, AT2G33845, AT2G33847, AT2G33855, AT2G34100, AT2G34355, AT2G34360, AT2G34380, AT2G34530, AT2G34540, AT2G34580, AT2G34585, AT2G34610,
AT2G34740, AT2G34970, AT2G35040, AT2G35050, AT2G35075, AT2G35410, AT2G35450, AT2G35460, AT2G35470, AT2G35480, AT2G35540, AT2G35580, AT2G35605, AT2G35730, AT2G35850, AT2G35880, AT2G35900, AT2G35920, AT2G35945, AT2G36090, AT2G36130, AT2G36200, AT2G36210, AT2G36220, AT2G36260,
AT2G36261, AT2G36295, AT2G36320, AT2G36340, AT2G36430, AT2G36480, AT2G36670, AT2G36770, AT2G36950, AT2G37035, AT2G37240, AT2G37310, AT2G37320, AT2G37362, AT2G37478, AT2G37480, AT2G37510, AT2G37555, AT2G37660, AT2G37680, AT2G37690, AT2G37820, AT2G37840, AT2G37870, AT2G37980,
AT2G38100, AT2G38330, AT2G38710, AT2G39000, AT2G39020, AT2G39100, AT2G39280, AT2G39415, AT2G39520, AT2G39630, AT2G39690, AT2G40010, AT2G40020, AT2G40050, AT2G40430, AT2G40450, AT2G40760, AT2G40765, AT2G41020, AT2G41040, AT2G41120, AT2G41130, AT2G41178, AT2G41225, AT2G41231,
AT2G41342, AT2G41705, AT2G41760, AT2G41770, AT2G41780, AT2G41905, AT2G41920, AT2G42020, AT2G42080, AT2G42230, AT2G42240, AT2G42450, AT2G42480, AT2G42485, AT2G42550, AT2G42650, AT2G42710, AT2G42720, AT2G42770, AT2G42780, AT2G43090, AT2G43110, AT2G43140, AT2G43235, AT2G43260,
AT2G43370, AT2G43390, AT2G43460, AT2G43540, AT2G43550, AT2G43560, AT2G43760, AT2G43780, AT2G44040, AT2G44060, AT2G44070, AT2G44195, AT2G44255, AT2G44260, AT2G44370, AT2G44420, AT2G44630, AT2G44640, AT2G44860, AT2G44870, AT2G45161, AT2G45290, AT2G45300, AT2G45360, AT2G45460,
AT2G45520, AT2G45530, AT2G45590, AT2G45630, AT2G45780, AT2G45860, AT2G45920, AT2G46200, AT2G46250, AT2G46290, AT2G46308, AT2G46490, AT2G46494, AT2G46550, AT2G46900, AT2G46915, AT2G46930, AT2G47020, AT2G47200, AT2G47250, AT2G47340, AT2G47360, AT2G47390, AT2G47410, AT2G47530,
AT2G47780, AT2G47830, AT2G47844, AT2G47850, AT2G47870, AT2G47960, AT2G48000, AT2G48030, AT2G48075, AT2G48080, AT2G48090, AT2G48100, AT2G48130, AT3G01060, AT3G01085, AT3G01160, AT3G01170, AT3G01311, AT3G01313, AT3G01316, AT3G01323, AT3G01324, AT3G01340, AT3G01360, AT3G01380,
AT3G01472, AT3G01520, AT3G01620, AT3G01630, AT3G01705, AT3G01720, AT3G01740, AT3G01820, AT3G01830, AT3G01850, AT3G01860, AT3G01920, AT3G01960, AT3G01961, AT3G02065, AT3G02080, AT3G02190, AT3G02200, AT3G02220, AT3G02242, AT3G02290, AT3G02370, AT3G02390, AT3G02420, AT3G02430,
AT3G02530, AT3G02590, AT3G02645, AT3G02650, AT3G02700, AT3G02710, AT3G02740, AT3G02760, AT3G02790, AT3G02930, AT3G03010, AT3G03020, AT3G03130, AT3G03150, AT3G03160, AT3G03180, AT3G03230, AT3G03270, AT3G03290, AT3G03350, AT3G03370, AT3G03456, AT3G03460, AT3G03610, AT3G03890,
AT3G03920, AT3G04150, AT3G04490, AT3G04500, AT3G04525, AT3G04650, AT3G04721, AT3G04732, AT3G04854, AT3G04890, AT3G05130, AT3G05230, AT3G05250, AT3G05540, AT3G05545, AT3G05570, AT3G05620, AT3G05725, AT3G05937, AT3G05990, AT3G06142, AT3G06160, AT3G06180, AT3G06210, AT3G06320,
AT3G06390, AT3G06470, AT3G06545, AT3G06590, AT3G06630, AT3G06890, AT3G06962, AT3G07115, AT3G07120, AT3G07215, AT3G07250, AT3G07290, AT3G07440, AT3G07460, AT3G07620, AT3G07870, AT3G07910, AT3G08030, AT3G08530, AT3G08630, AT3G08640, AT3G08740, AT3G08790, AT3G08820, AT3G08880,
AT3G08920, AT3G08930, AT3G09030, AT3G09060, AT3G09310, AT3G09410, AT3G09430, AT3G09540, AT3G09550, AT3G09570, AT3G09580, AT3G09585, AT3G09590, AT3G09595, AT3G09630, AT3G09670, AT3G09720, AT3G09730, AT3G09735, AT3G09980, AT3G10015, AT3G10030, AT3G10060, AT3G10080, AT3G10130,
AT3G10405, AT3G10526, AT3G10530, AT3G10680, AT3G10840, AT3G10845, AT3G10986, AT3G11120, AT3G11150, AT3G11160, AT3G11325, AT3G11470, AT3G11560, AT3G11591, AT3G11600, AT3G11760, AT3G11950, AT3G11960, AT3G12100, AT3G12260, AT3G12290, AT3G12345, AT3G12390, AT3G12502, AT3G12590,
AT3G12730, AT3G12830, AT3G12835, AT3G12870, AT3G12880, AT3G13030, AT3G13070, AT3G13140, AT3G13150, AT3G13175, AT3G13223, AT3G13224, AT3G13225, AT3G13240, AT3G13275, AT3G13277, AT3G13280, AT3G13335, AT3G13432, AT3G13700, AT3G13740, AT3G13780, AT3G13800, AT3G13882, AT3G14075,
AT3G14120, AT3G14390, AT3G14480, AT3G14540, AT3G14740, AT3G15010, AT3G15055, AT3G15111, AT3G15120, AT3G15180, AT3G15200, AT3G15250, AT3G15251, AT3G15260, AT3G15280, AT3G15290, AT3G15357, AT3G15440, AT3G15534, AT3G15590, AT3G15780, AT3G16010, AT3G16200, AT3G16270, AT3G16300,
AT3G16590, AT3G16710, AT3G16990, AT3G17152, AT3G17160, AT3G17460, AT3G17530, AT3G17720, AT3G17770, AT3G17780, AT3G17890, AT3G18150, AT3G18190, AT3G18210, AT3G18215, AT3G18230, AT3G18310, AT3G18362, AT3G18410, AT3G18720, AT3G18950, AT3G19080, AT3G19360, AT3G19400, AT3G19430,
AT3G19440, AT3G19500, AT3G19508, AT3G19630, AT3G19940, AT3G19990, AT3G20390, AT3G20460, AT3G20640, AT3G20820, AT3G21000, AT3G21140, AT3G21215, AT3G21290, AT3G21330, AT3G21610, AT3G21660, AT3G21690, AT3G21755, AT3G22070, AT3G22100, AT3G22350, AT3G22410, AT3G22436, AT3G22440,
AT3G22670, AT3G22980, AT3G23460, AT3G23600, AT3G23750, AT3G23840, AT3G23940, AT3G23970, AT3G24040, AT3G24068, AT3G24070, AT3G24080, AT3G24190, AT3G24506, AT3G24508, AT3G24510, AT3G24516, AT3G24570, AT3G24580, AT3G24600, AT3G24690, AT3G24710, AT3G24860, AT3G25011, AT3G25013,
AT3G25060, AT3G25150, AT3G25210, AT3G25580, AT3G25660, AT3G25715, AT3G25716, AT3G25790, AT3G25805, AT3G25870, AT3G26010, AT3G26130, AT3G26147, AT3G26490, AT3G26580, AT3G26610, AT3G26630, AT3G26670, AT3G26700, AT3G26720, AT3G26920, AT3G27120, AT3G27130, AT3G27270, AT3G27330,
AT3G27340, AT3G27416, AT3G27420, AT3G27520, AT3G27610, AT3G27630, AT3G28193, AT3G28200, AT3G28330, AT3G28370, AT3G28810, AT3G28950, AT3G29300, AT3G29305, AT3G29310, AT3G29330, AT3G29633, AT3G29636, AT3G30222, AT3G30456, AT3G30845, AT3G31068, AT3G32180, AT3G32200, AT3G32940,
AT3G41761, AT3G41762, AT3G41768, AT3G41979, AT3G42130, AT3G42660, AT3G43150, AT3G43250, AT3G43432, AT3G43583, AT3G44006, AT3G44070, AT3G44190, AT3G44400, AT3G44428, AT3G44430, AT3G44704, AT3G44830, AT3G44950, AT3G45030, AT3G45110, AT3G45310, AT3G45443, AT3G45490, AT3G45638,
AT3G45740, AT3G45770, AT3G45880, AT3G45965, AT3G46070, AT3G46340, AT3G46430, AT3G46540, AT3G46600, AT3G46730, AT3G46800, AT3G47030, AT3G47070, AT3G47530, AT3G47540, AT3G47660, AT3G47830, AT3G47940, AT3G48120, AT3G48425, AT3G48490, AT3G48600, AT3G48620, AT3G48760, AT3G48800,
AT3G48810, AT3G48880, AT3G49055, AT3G49080, AT3G49100, AT3G49190, AT3G49200, AT3G49210, AT3G49410, AT3G49490, AT3G49560, AT3G49645, AT3G49830, AT3G49910, AT3G50030, AT3G50140, AT3G50190, AT3G50210, AT3G50270, AT3G50370, AT3G50430, AT3G50540, AT3G50685, AT3G50751, AT3G50790,
AT3G50825, AT3G50895, AT3G51180, AT3G51190, AT3G51200, AT3G51210, AT3G51265, AT3G51270, AT3G51450, AT3G51720, AT3G51890, AT3G51930, AT3G52105, AT3G52130, AT3G52260, AT3G52390, AT3G52440, AT3G52460, AT3G52470, AT3G52610, AT3G52730, AT3G52765, AT3G52790, AT3G52860, AT3G52960,
AT3G53140, AT3G53270, AT3G53430, AT3G53440, AT3G53580, AT3G53600, AT3G53970, AT3G54100, AT3G54250, AT3G54460, AT3G54510, AT3G54625, AT3G54630, AT3G55580, AT3G55680, AT3G55690, AT3G55780, AT3G55790, AT3G55795, AT3G56120, AT3G56200, AT3G56500, AT3G56610, AT3G56750, AT3G56770,
AT3G56780, AT3G56830, AT3G56840, AT3G56870, AT3G56920, AT3G57210, AT3G57220, AT3G57310, AT3G57460, AT3G57570, AT3G57630, AT3G57700, AT3G57785, AT3G57790, AT3G58020, AT3G58110, AT3G58140, AT3G58180, AT3G58440, AT3G58450, AT3G58470, AT3G58480, AT3G58600, AT3G58610, AT3G58660,
AT3G58676, AT3G58760, AT3G58795, AT3G58980, AT3G59068, AT3G59300, AT3G59890, AT3G59980, AT3G60200, AT3G60260, AT3G60270, AT3G60410, AT3G60480, AT3G60770, AT3G60780, AT3G60897, AT3G60966, AT3G60980, AT3G61010, AT3G61240, AT3G61290, AT3G61420, AT3G61560, AT3G61680, AT3G61763,
AT3G61790, AT3G61800, AT3G61810, AT3G61825, AT3G61930, AT3G62000, AT3G62180, AT3G62190, AT3G62200, AT3G62310, AT3G62360, AT3G62370, AT3G62528, AT3G62530, AT3G62580, AT3G62710, AT3G63020, AT3G63050, AT3G63320, AT3G63380, AT3G63390, AT3G63400, AT3G63480, AT4G00030, AT4G00040,
AT4G00085, AT4G00342, AT4G00585, AT4G00590, AT4G00840, AT4G00893, AT4G00895, AT4G00905, AT4G01040, AT4G01240, AT4G01328, AT4G01330, AT4G01400, AT4G01410, AT4G01593, AT4G01860, AT4G01870, AT4G01897, AT4G01995, AT4G02040, AT4G02160, AT4G02200, AT4G02360, AT4G02370, AT4G02465,
AT4G02555, AT4G02655, AT4G02725, AT4G02760, AT4G02820, AT4G02940, AT4G03100, AT4G03460, AT4G03480, AT4G03620, AT4G03630, AT4G03950, AT4G04790, AT4G04925, AT4G04940, AT4G04957, AT4G05070, AT4G05090, AT4G05091, AT4G05260, AT4G05370, AT4G06599, AT4G07786, AT4G07932, AT4G07950,
AT4G07965, AT4G08460, AT4G08540, AT4G08580, AT4G08867, AT4G09160, AT4G09580, AT4G09630, AT4G09649, AT4G09690, AT4G10450, AT4G10730, AT4G10740, AT4G10750, AT4G10790, AT4G10800, AT4G10940, AT4G10950, AT4G11040, AT4G11270, AT4G11300, AT4G11355, AT4G11410, AT4G11440, AT4G11450,
AT4G11655, AT4G11790, AT4G11870, AT4G12050, AT4G12060, AT4G12240, AT4G12280, AT4G12450, AT4G13010, AT4G13400, AT4G13500, AT4G13550, AT4G13630, AT4G13720, AT4G13730, AT4G13820, AT4G14090, AT4G14096, AT4G14100, AT4G14170, AT4G14190, AT4G14226, AT4G14240, AT4G14695, AT4G14820

Regulon: AT5G51190 binding targets
Family: AP2EREBP
Product: Integrase-type DNA-binding superfamily protein
GEO sample: GSM1925088
